Gene set: 3,5,5-trimethylhexanoylferrocene
Species: Homo sapiens
Database: Harmonizome dataset CTD Gene-Chemical Interactions
Link: http://ctdbase.org/detail.go?type=chem&acc=C050224
Set type: chemical
Association: gene-chemical associations by manual literature curation
Measurement: association by literature curation

Genes (40):
AACS, AKR1A1, ALDH1A1, APOE, BLVRB, CALR, CBR1, CCND1, CPS1, EHHADH, EPHX1, GBE1, GCLC, GCLM, GLUD1, GPD1, GPT, GSR, GSS, GSTA4, GSTM1, GSTM2, GSTM3, GSTM4, GSTZ1,
HMOX1, HSD17B13, NFE2L2, NQO1, OAT, PCNA, RGN, RIDA, SCP2, SELENBP1, TFRC, TST, TTC36, UGP2, UGT1A9
